Organism: Homo sapiens
Source: Enrichr library lncHUB lncRNA Co-Expression
Set type: genes whose expression correlates most with the named gene across public RNA-seq samples
Resource: https://amp.pharm.mssm.edu/lnchub/

Genes (100):
- ACOT6 (acyl-CoA thioesterase 6)
- ACOX1 (acyl-CoA oxidase 1)
- ACVR2B (activin A receptor type 2B)
- AEN (apoptosis enhancing nuclease)
- ASIC5 (acid sensing ion channel subunit family member 5)
- BRAF (B-Raf proto-oncogene, serine/threonine kinase)
- CCSER1 (coiled-coil serine rich protein 1)
- CD200R1L (CD200 receptor 1 like)
- CECR2 (CECR2 histone acetyl-lysine reader)
- CLEC4D (C-type lectin domain family 4 member D)
- CPEB1 (cytoplasmic polyadenylation element binding protein 1)
- CSAG1 (chondrosarcoma associated gene 1)
- CTAG2 (cancer/testis antigen 2)
- DCAF4L2 (DDB1 and CUL4 associated factor 4 like 2)
- DCAF8L2 (DDB1 and CUL4 associated factor 8 like 2)
- DDX4 (DEAD-box helicase 4)
- DDX43 (DEAD-box helicase 43)
- DDX53 (DEAD-box helicase 53)
- DNAJB7 (DnaJ heat shock protein family (Hsp40) member B7)
- ERVW-1 (endogenous retrovirus group W member 1, envelope)
- FAM47A (family with sequence similarity 47 member A)
- FSCB (fibrous sheath CABYR binding protein)
- GPC3 (glypican 3)
- GTSF1 (gametocyte specific factor 1)
- HDGFL1 (HDGF like 1)
- HEATR4 (HEAT repeat containing 4)
- HERC5 (HECT and RLD domain containing E3 ubiquitin protein ligase 5)
- HIC2 (HIC ZBTB transcriptional repressor 2)
- HYAL4 (hyaluronidase 4)
- IGF2BP1 (insulin like growth factor 2 mRNA binding protein 1)
- IQCM (IQ motif containing M)
- KHDC3L (KH domain containing 3 like, subcortical maternal complex member)
- LIMD1 (LIM domain containing 1)
- LRRC69 (leucine rich repeat containing 69)
- LUZP4 (leucine zipper protein 4)
- MAGEA12 (MAGE family member A12)
- MAGEA2 (MAGE family member A2)
- MAGEA2B (MAGE family member A2B)
- MAGEB1 (MAGE family member B1)
- MAGEB2 (MAGE family member B2)
- MAGEC1 (MAGE family member C1)
- MAGEC2 (MAGE family member C2)
- MBNL3 (muscleblind like splicing regulator 3)
- MKRN1 (makorin ring finger protein 1)
- NAA11 (N-alpha-acetyltransferase 11, NatA catalytic subunit)
- NANOG (Nanog homeobox)
- NANOGP8 (Nanog homeobox retrogene P8)
- NLRP9 (NLR family pyrin domain containing 9)
- NR6A1 (nuclear receptor subfamily 6 group A member 1)
- OR8A1 (olfactory receptor family 8 subfamily A member 1)
- OR8G1 (olfactory receptor family 8 subfamily G member 1)
- OR8G5 (olfactory receptor family 8 subfamily G member 5)
- PAGE5 (PAGE family member 5)
- PAN2 (poly(A) specific ribonuclease subunit PAN2)
- PHC1 (polyhomeotic homolog 1)
- PKD1L1 (polycystin 1 like 1, transient receptor potential channel interacting)
- POU5F1 (POU class 5 homeobox 1)
- POU5F1B (POU class 5 homeobox 1B)
- PPARG (peroxisome proliferator activated receptor gamma)
- PPP4R3C (protein phosphatase 4 regulatory subunit 3C)
- RBMXL2 (RBMX like 2)
- RFPL4B (ret finger protein like 4B)
- RNF17 (ring finger protein 17)
- RPL10L (ribosomal protein L10 like)
- SALL4 (spalt like transcription factor 4)
- SLC15A5 (solute carrier family 15 member 5)
- SLC16A10 (solute carrier family 16 member 10)
- SMAD5 (SMAD family member 5)
- SPAM1 (sperm adhesion molecule 1)
- SYTL5 (synaptotagmin like 5)
- TAMM41 (TAM41 mitochondrial translocator assembly and maintenance homolog)
- TBPL2 (TATA-box binding protein like 2)
- TET1 (tet methylcytosine dioxygenase 1)
- TEX47 (testis expressed 47)
- TGIF2LX (TGFB induced factor homeobox 2 like X-linked)
- TGIF2LY (TGFB induced factor homeobox 2 like Y-linked)
- THOC5 (THO complex subunit 5)
- TPTE (transmembrane phosphatase with tensin homology)
- VPS33A (VPS33A core subunit of CORVET and HOPS complexes)
- VRTN (vertebrae development associated)
- WDHD1 (WD repeat and HMG-box DNA binding protein 1)
- WDR33 (WD repeat domain 33)
- WDR46 (WD repeat domain 46)
- ZFP42 (ZFP42 zinc finger protein)
- ZNF490 (zinc finger protein 490)
- ZNF492 (zinc finger protein 492)
- ZNF534 (zinc finger protein 534)
- ZNF560 (zinc finger protein 560)
- ZNF578 (zinc finger protein 578)
- ZNF595 (zinc finger protein 595)
- ZNF66 (zinc finger protein 66)
- ZNF676 (zinc finger protein 676)
- ZNF716 (zinc finger protein 716)
- ZNF723 (zinc finger protein 723)
- ZNF728 (zinc finger protein 728)
- ZNF729 (zinc finger protein 729)
- ZNF732 (zinc finger protein 732)
- ZNF91 (zinc finger protein 91)
- ZNF98 (zinc finger protein 98)
- ZNF99 (zinc finger protein 99)

Set: LINC02125
